# eosinophilic esophagitis

Organism: Homo sapiens
Source: Harmonizome dataset DISEASES Text-mining Gene-Disease Association Evidence Scores
Set type: disease
Association: gene-disease associations from automated text-mining of biomedical literature
Measurement: association by text-mining

An esophagitis characterized by inflammation involving eosinophils located_in esophagus. (Human Disease Ontology, DOID_13922)

Genes (76):
ATP12A, ATP4A, IL5, TSLP, CCL26, RNASE2, CCL11, CAPN14, IL13, SIGLEC8, CCR3, STAT6, EPX, CRLF2, ABCF1, CRISP3, RNASE3, IL15RA, FLG, CCL18, MIR223, ALOX15, LOC102724852, CCL1, CPA3,
FGF9, EPC2, SPRR3, PARP14, CPA4, PTGDR2, CD1D, TNFAIP6, MS4A2, CCL23, SH3GL1, CD1A, SLURP1, COL8A2, MIR21, SCGB1A1, WDR36, MIR214, VCAM1, LTA4H, POSTN, PPP1R14A, FKBP5, KLHL27, CCR8,
IL9, ADAMTS1, PTGDS, MIR203A, CMA1, ICAM2, CLCA1, LTC4S, TGFB1, FN1, WIPF2, CEACAM8, PTGDR, TLR3, CXCL16, CD4, TNFRSF14, PFN4, CIITA, CD69, SMAD2, DSG1, PFN1, TEF, PFN2,
FIP1L1
